GO term: positive regulation of integrin activation by cell surface receptor linked signal transduction
Species: Homo sapiens
Database: Gene Ontology annotations
Description: Any process that activates or increases the frequency, rate, or extent of integrin activation by cell surface receptor linked signal transduction. This can occur by increased affinity of an integrin for its extracellular ligands.
Identifier: GO:0033626
Synonyms: cell surface receptor linked signal transduction leading to integrin activation; cell surface receptor linked signal transduction leading to integrin complex activation
Parent terms: is a cell surface receptor signaling pathway; is a positive regulation of integrin activation
Aspect: biological process
Evidence codes: IMP mutant phenotype; ISS sequence or structural similarity

Genes annotated directly (2):
- CDH17 (cadherin 17): involved in, IMP (part of integrin-mediated signaling pathway) PMID:25336636
- P2RY12 (purinergic receptor P2Y12): involved in, ISS (part of cellular response to ATP; occurs in microglial cell; has input UniProtKB:P49134)
